Organism: Homo sapiens
Source: miEAA, NPInter precursor

microRNAs (1):
hsa-mir-421

microRNA set: NONHSAG001928
